Organism: Drosophila melanogaster
Source: Alliance of Genome Resources curated wild-type expression

Genes expressed here (1):
- grn (grain): (adult stage, in situ reporter) PMID:32238425

Structure: T4b neuron
T4 neuron with its lobula plate arbor in layer 2 (Fischbach and Dittrich, 1989). It responds to motion in a diagonal back-to-front direction (Henning et al., 2022).
Identifier: FBbt:00003733
Synonyms: T neuron T4b; T4b
Parent terms: is a T4 neuron
